Organism: Homo sapiens
Source: KEA3, STRING library
Content: functional partners from STRING

Associated proteins (1826):
CAMK1D, TUBB1, ASF1A, ANKRD30BL, FRMPD4, H3C3, CSNK2A3, PITPNB, NCAPG, NSF, STK16, CAPN9, PRKAA2, PKNOX1, PLS3, SREBF2, ASB5, ERCC4, CUL1, ANKRD20A4P, RRAS, CCNI, RALB, CHD9, TUBB4A,
NSRP1, RAD21, PPP1R27, FKBP14, H4C14, SUPT6H, DNAH3, PTPRZ1, SLC2A12, GPCPD1, TTC19, FOXE1, RAB4A, PTEN, ERCC6L2, TNNC2, DNAH1, ANKRD23, RAP2B, RHOB, RBMS3, FOXD4L3, MYO9A, ANKS3, POTEF,
FOXN3, CDK16, HSP90B1, TRPA1, SULT1B1, FBXL15, FOXC1, PTPRT, MAPKAPK5, SLC45A1, TDRD15, LRRC23, LONRF3, PPM1B, ZNF215, TBL1X, GINS4, SUMO2, BRWD1, ABI2, LARP4B, ABL2, STYX, CAMK2G, MEIS1,
PAPOLB, DUSP9, DNM1, CCNB3, DUXA, PHLPP2, PTPRQ, KPNA6, DUT, H1-10, TFDP3, ASB3, RAD52, PSME3IP1, MOB1A, CHCT1, SMARCA5, MAPT, KCNJ4, MKNK2, CALM1, H3C14, LHX8, CDK10, H3C13,
CASKIN1, FHDC1, KIF13A, FBXL12, ANKRD9, IFIT5, FOXA1, MSH5, ANKRD10, KRAS, ISL2, POLE2, DDX56, GNB1L, ASF1B, IRX1, TNS3, DDX3X, DHFR2, HNRNPA1L2, EIF4A1, E2F6, TXNL4A, TOPBP1, RFC4,
TARBP1, CDKN1B, ANKRD52, TRIB2, E2F1, PSMD14, PPP2CA, EML4, GRID2IP, H4C6, TUBGCP3, CUL4A, RAB41, TRIP12, EEF2, INS, FBXO16, PRIM1, CCNYL1, TMSB4X, SYT1, RECQL4, GAPVD1, LRGUK, CLK2,
WDR38, CILK1, ITSN2, H2AC11, UGP2, NDC80, IFT88, WDR20, ATP6V1A, GBE1, ANKRD63, RRAD, MT2A, ANKRD61, H2AC15, STUB1, CDK19, ESPNL, CTSH, CDC45, PTPRS, TRIM16L, SYNPO2, CUL5, H2AC18,
CAMK1G, PUM2, NEK2, RTKN, PIK3CG, USH1G, SLC26A9, CTNNB1, MAP2K2, RAC3, H4C8, KIF18A, SGK3, WDR17, HINT2, MCM9, NGEF, RFC3, BCKDK, ASB13, CEP97, GEM, DDX6, DCAF10, SMARCAL1,
ZCCHC13, DLGAP4, LIMK1, KIF3C, SRSF10, GGCT, EIF3I, H3-3A, PDLIM4, ARL2BP, IFIT3, SHANK1, H4C13, HACE1, CLXN, MAPK15, H4C12, TMEM250, PDLIM2, ARL8A, YIPF5, DDX54, PUM1, FOXO4, SMCO2,
ZNF205, TUBGCP6, WEE1, MCM3, CFB, PSKH2, DBF4B, SMN2, NFKBIA, CDK11A, CDK8, TSC22D4, INF2, SLC2A13, CCND2, RAD21L1, SEC16A, SLC26A1, ATP1B1, CDKN2C, LARS1, HSPA12A, POLR3A, ODAD4, RBM34,
CSNK1D, OXA1L, SOS1, EPN3, PKDCC, DLGAP1, SLC2A8, H1-0, PPP3CC, H2AC12, FBXL17, ANKRD18A, TRNAU1AP, PRKACG, GABPB1, ANKRD6, EML3, ESX1, AIF1L, STYXL2, PRKACA, DUSP8, PTPN18, CDC25B, TDRD6,
MTURN, SEPTIN9, MEF2D, EPHB6, SIRT1, SMARCA1, SAMD4A, PTPRH, H2AC21, UCK2, TONSL, RESP18, BMP5, AMN1, PDZD2, CSNK1E, NAV3, STK4, KIF7, RB1, SEPTIN3, PAFAH1B1, FOXR1, REM2, ENSA,
ULK3, CECR2, PTPRA, SYNPR, NAV2, CCNB2, BIN3, LMO2, SOD3, UBE2C, RAP1A, MAPK9, SMARCA2, DDX21, ANAPC1, CAPN3, WDR33, XRCC6, FOXJ2, H3C6, HSP90AA1, FBXL6, ASB15, RNF8, LINGO1,
CDK5, CTDP1, TPPP, CCNK, SEPTIN5, ANKRD53, NUDT12, TMTC1, DUSP19, PSTPIP1, VRK1, TTF1, DNA2, ANKRD30A, DDX39B, ASPM, KIFC1, CDKN2A, KDM6B, NFKBIE, KIF14, PDK1, HNRNPDL, POTEJ, LRRC43,
ASB4, TOP2B, PHF21B, IFIT1, METTL6, RBM3, HNRNPCL2, ALX1, IRX2, EME1, RNASEH2A, BBS4, ERAS, LATS2, H3C4, CASK, IQGAP2, STK38, LRRIQ3, RAB6A, KIF4A, SLBP, FA2H, MARS1, BOLA2,
MPND, DMTF1, NIM1K, SHPRH, PDLIM7, PTPRG, ECT2, CUL4B, GAPDH, STK25, SGK2, ZNF438, KIF3A, HAS2, INVS, RBM43, PPP1R11, CDK5R1, PI4KA, GPATCH3, FOXK1, DDX51, GDPD1, GSTZ1, RAD1,
ATAD2B, PPP1CB, OGT, PHIP, HSPA2, HSP90AB1, IMPACT, SYK, H4C1, RBX1, LMX1A, ARHGAP27, CDK20, H2AC16, EEF1E1, DNM1L, DIRAS1, GIPC1, PSMD2, SNX27, ORC1, UNC5A, H3-7, COP1, MAP2K1,
NCAPH, H1-2, FOXR2, ADAM11, PTPN11, UBE2G1, GUK1, TOP2A, STXBP6, STAT2, IFIT2, FOXD4L1, UBE2B, LYPD3, ANKMY2, UBE2I, HAS3, CAMK2D, DUSP14, ARL4D, STN1, GSC2, SLC13A5, ANKRD65, DNAH6,
CCDC180, CCNL1, GAS7, CDK11B, RPA1, ABI1, RAB12, FBXW9, DAZL, DDX10, PTPN23, CCNT2, PRKACB, KIF11, RAP1B, ASB2, SMC5, UBE2D1, TSC2, ABCC10, FOXG1, SPAG1, KIF25, IRX5, MCM6,
HINT1, TTK, PPP1R16B, MLLT11, RPAP3, NEK6, RASL11B, AKT2, PSMD1, BIN1, DDX1, MAPK12, IP6K3, H4C2, TMTC3, PIK3CD, MELK, PPP5D1P, SEPTIN1, NFRKB, SMC1B, PLXDC2, ANKRA2, FOXP4, BRWD3,
LATS1, NFYB, IRX4, DDX59, TNS4, NUAK2, RAD17, PDLIM1, AMPH, TWSG1, GSK3B, HFE, TGIF2LX, KIF3B, KIF22, TEP1, TUBG1, CCNJL, KIF1A, FEM1A, KPNA7, H3C12, ANKRD20A2P, TDRD1, BRCC3,
TTC4, PIDD1, CA4, SGTB, RTN4R, IP6K2, EPS15, H1-1, LIMK2, CDK5R2, MAP3K3, ANAPC2, COPS6, TANC2, EXO1, H2AC20, SLC20A2, ARHGEF3, SHOX, CACUL1, PPEF2, LIG1, PSMC4, CTR9, PTPN3,
PLK2, DMBX1, H2AC13, E2F8, CIRBP, PXN, NOBOX, ACTG2, CABLES1, TTC31, CABLES2, TBL2, ASB11, PHKG1, ORC3, FRK, ARHGAP19, CCT3, CCNA1, STAT1, NUF2, KDM2A, HNRNPD, PTPRK, KIF1C,
CDCA8, CALM2, PTPN5, TPST2, TREH, SREBF1, CHD4, HNRNPA3, CCNC, H1-8, ANKRD39, TTC29, MAPKAPK3, NRARP, H3-5, INCENP, BUB3, CDC7, PIM1, SMG6, MAP2K3, CDC27, HDAC1, HSFX1, PTTG2,
PLK4, PTPN22, RAB6C, ANKRD46, CCNY, DUSP5, PPP4C, TTBK1, TPST1, MKX, RIPK3, JUNB, SLA2, DUSP22, PLS1, FBXL9P, ZRANB3, HDAC2, PNPLA7, DLG3, CDK13, HACD2, DNAH2, GINS2, UBE2S,
FBXO39, RAD51D, EIF1B, SPON1, LRMDA, WEE2, PCNA, ANKRD36, KIF19, SLC51A, SLC13A4, HACD4, HACD3, TPTE2, POLD1, TGFB1I1, H1-3, DNAL1, DGKB, MYB, HELZ2, DNAAF4, LTB, ANKRD28, ANKRD7,
MCM4, PPP2R2D, B3GNT7, OBSCN, MAGI3, RRM2, DMWD, PKNOX2, DDR1, DAPK2, CDC37, DDX42, DDX28, PKMYT1, EXOC3, ANKRD16, PPP2R5D, TRA2A, OTP, DNAJA1, NFE2L1, CLIP4, H1-6, NWD2, LRRC49,
SEMA3C, UBE2D4, TRIB1, NASP, CSNK1A1, ORC2, UBE2R2, H2AJ, CDC20B, CAMK4, TSSK1B, MAP3K10, KDM2B, DUSP13B, KATNAL1, TNFSF15, KANK3, KIF2C, TOB1, DDX23, MRE11, RRM1, TUBG2, GMIP, PRRX2,
KIF21B, LMX1B, PPP1R16A, NFKBID, SNX20, DMC1, RHBDL3, ANKEF1, ANKRD37, FBXL14, WNK2, CFAP44, ACAN, DNAH17, MT3, KIF2B, FOXJ1, MEIS2, COX18, EHD4, TAF12, FZR1, GABPB2, ANKRD54, CDC25A,
RAN, STK32C, SSH1, RPA4, ALX3, IRX6, AKT3, PDK2, DIS3L2, SGK1, VPS45, EML5, SMARCAD1, ARHGEF28, EFCAB8, RIT1, GINS1, PTPN13, LRRK1, RHOC, FOXD4L5, CCNL2, OSGIN1, CAMKV, ZCRB1,
REV3L, TBL1XR1, TUBGCP2, DNAJA4, FBXL16, PHF21A, PHKG2, SMC6, MCM8, ATE1, MCUB, TMTC4, IP6K1, RHEB, DDX31, RHOXF2B, DLGAP2, CDC42BPG, CTSB, ASB14, TMEM163, TRIB3, PPP6C, HMG20A, SEPTIN4,
CSNK1A1L, LIG4, PIM3, MYLK4, SEPTIN2, RASD1, SLC45A4, RFXANK, BRSK1, RHOA, SEC23A, GDE1, FOXN1, CASKIN2, FOXL2, MOB3A, CCNB1, ETHE1, DNM3, BHLHE40, EPS15L1, MYSM1, FMN1, SRCAP, YWHAE,
RRAS2, FOXA3, G6PD, ABLIM1, POLA1, RALA, CTDNEP1, PRKAA1, EML2, CCNO, ANKRD30B, HLTF, SLC25A5, MNT, SIRT7, CSNK2A2, TDRD7, MTX1, VARS1, CUL2, ESCO1, H4C9, PLA2G4A, DNHD1, PDPK1,
BARD1, IFI30, FOXD4, MOB1B, CCND3, MAPKAPK2, MAD2L1, RAB3IL1, EPHA4, MIB2, SNTB1, H4C16, SNAPC4, PTPN6, PRKAR1B, PIAS4, E2F7, GIPC2, RALY, DDX24, ARPP19, CDK15, FOXH1, H4C15, ENTREP1,
DNAH11, KIF23, GSK3A, SMARCB1, AVPI1, SUMO3, HSFX2, SULT2A1, NTPCR, DDX55, CCNH, IFT122, PITX3, BBS10, DIS3, SLC22A16, HASPIN, GDPD4, METAP2, MAPK4, PPP2R5C, RAX2, CHMP5, ARHGAP29, PRRX1,
PPP1CC, RHOU, CHUK, DYNC2H1, LPIN2, RAD54B, PTPN14, PRKAR2A, FBXL7, DNAAF11, ERCC6L, PIK3C2A, CAPN7, S100A1, COPS5, FGR, VPS54, EEF1G, IRX3, TERT, MAPK10, XPO1, EML1, TSLIG3A, TGIF2,
FEM1B, KIF24, SAMD4B, TNKS, SIN3B, SKP2, FES, DIS3L, MIR9-1HG, KLC1, AURKA, ATRX, DDX39A, CHEK1, PTPN4, CDKN2B, SYP, STAMBP, ANKRD55, H3C8, ERCC5, PPP2R2C, RAD54L, SMC1A, CDC14B,
PIK3CB, KANK2, MAPK11, MCM7, CARD11, MCM5, PIK3C2G, MEIS3, PLCG2, HDAC3, FOXN2, CDC42, FOXD3, FAAP100, SH3PXD2A, PTPRE, MPP7, VRK2, SAE1, RAB3IP, TRAF7, PSMC6, CHD8, HSF2, LRRC4B,
ANKRD17, BAG6, EIF4H, PTPN12, PPP2R5B, DUSP23, STK33, FHIT, TMTC2, AARS2, CAMK2A, MCM2, DDX27, GDPD2, PPIP5K2, PRKAG1, RTF1, CDK6, WDR37, NUCKS1, XRN1, ANKRD36B, RBL2, TNFAIP2, FMN2,
STK24, MPZL1, DDX43, RHPN1, TDRD12, CNPPD1, RABGEF1, EPM2A, ATR, FBXL22, AKT1, ANKRD22, MOB2, E2F2, A1BG-AS1, BAHD1, PPP2R2B, CTU1, STK38L, CDK9, DNAJA2, INO80, LYN, PTPRR, IQGAP1,
ZNF750, SMC4, UBE2D2, SLC26A5, CDCA7, FOXD1, KAT2A, FBXO24, H4C7, TNS2, MAPK7, PITPNM1, DUSP10, MYO9B, AARS1, ANKRD20A3P, SLC20A1, SYNRG, NWD1, MAP3K1, KIF9, EIF1, FKBP5, CKS1B, ROCK2,
KLC2, POLR1A, GRAP2, PTPRC, TEPSIN, GEN1, DUSP1, E2F5, DPRX, PDLIM3, PRPS1, SETD2, REC8, CDC25C, IFIT1B, TRIP13, GMNN, EP400, CCNG1, PPIP5K1, SKP1, SH3PXD2B, ERCC6, CARD10, ACTA2,
ELP3, MTOR, NUDT21, LPIN1, FOXO3, ZNF488, RASL11A, VRK3, ANK3, FOXQ1, ANKRD29, FOXP3, SMC2, PPP2R5A, ASB18, CDKN2D, KIF5A, CDC5L, PRIM2, SLC13A3, FYN, DNAJC21, SEC24D, DUSP15, LRRIQ1,
PITPNA, IFT25, CAMKK1, FOXB1, POLE, NFKBIB, PRKAR2B, CHD1, FOXP2, JUND, PDLIM5, PKN1, MAP3K14, ABL1, HINT3, TSSK3, E2F3, DAAM2, NENF, BOLA2B, YWHAH, KANK4, MPHOSPH8, LRRC9, POT1,
DUSP18, LRRC61, PPP3CA, PPP2R5E, PDCD6, PTGES3L, AURKC, CDKL2, CPLANE2, DUSP6, TRAP1, CKS2, PTPN2, RPS6KB1, CHADL, H2AZ1, RAC2, KIF16B, PNCK, EIF3F, H2AX, KIF21A, H2AC25, ACTG1, RERG,
TM4SF1, PTTG1, TAF5, DNAAF1, RASL10B, POLA2, ACTB, RNF17, HRAS, MYBL1, PKN2, PIP5K1A, RUMY1, CDK7, EIF2S2, APPBP2, RHOXF2, RAC1, CDKN1A, RBMS1, FBXW2, KIFC2, TSSK2, DNAH9, ELK4,
RPL37A, HUNK, MYBL2, KIF4B, LRRK2, STAMBPL1, NEK3, LDB3, PLK5, LHX1, PIP5K1C, FOXF1, HNRNPC, SLC13A2, ITSN1, SMC3, TSSK6, DDX53, PPP2R2A, FOXD2, MAGED2, RRM2B, SMG1, CAMK1, FEN1,
KIF20B, SUSD4, MAPK14, AIRE, RIT2, LRRC56, FBXW8, CCND1, BUB1, FOXO1, TSPAN1, MAK, CDC20, MT4, RAX, GPR149, H3C10, MAP2K4, MAPK1, RASL10A, DUSP4, SENP6, PTPN20, ATM, LIG3,
TTC8, KPNA5, MCM10, BMPR1A, POTEE, KIF27, WDFY2, RAD54L2, BAHCC1, GARS1, ANKS1A, POC1A, FOXO6, CIT, SLC26A2, KDM6A, CHEK2, LHX5, DLG1, CCNT1, IRAK4, EIF4B, UBE2A, MAP3K8, EEF1A2,
BCAP29, RAP2A, DDX49, PDK3, LRRC46, FOXI1, PRKDC, LPIN3, TGIF1, PRKAG3, SOD1, PSMD10, SLC13A1, MAST1, ACKR2, DAPK3, BLK, DDAH1, PITX1, CLIP3, HNRNPAB, RECQL5, CEP350, H1-4, PPFIA3,
SCARA3, ACTC1, PRC1, RAI14, KIF5C, ZFAND4, EP400P1, GPKOW, SFI1, ASB1, RHOBTB2, PPP5C, DUSP7, KLC4, EXOC3L2, DLG4, SCRIB, ISL1, ANKRD35, PTPRJ, FOXA2, SELENBP1, UBA2, CDKN3, NPHP3,
STAT4, XRCC3, PPT1, NCAPD2, ESCO2, CTSE, PTPDC1, H2AC6, ANKRD49, RAB1B, ASB7, BOLL, LMO1, REM1, H3C15, RASL12, RTN4RL1, TIPIN, PTPRB, PHF1, KIF12, CDC14A, DAAM1, PTPRU, SIRT5,
LCP1, STK39, IPMK, STAT6, PAQR6, RASD2, RHEBL1, ASB12, UMPS, FOXB2, CHD7, PRKX, HAS1, PATJ, ENTPD2, KIF26A, FOXL1, STIP1, NRAS, HILPDA, DSTYK, RMI2, SRF, MDM4, GART,
BUB1B, CALM3, DDX17, SGTA, TFDP1, CHD5, DNAH5, KIDINS220, SEBOX, SUMO4, AQP2, ARHGAP45, ZNF200, KIF17, STAT3, DYNC1H1, DKKL1, CHN2, ANKRD26, CSNK2A1, ARHGEF16, SPO11, PPP2CB, GYS2, PLK1,
DDX50, CDKN1C, DUSP12, DTL, POLR2A, DUSP28, FRMPD2, MCMDC2, H2AC17, CARD14, CENPE, PSMD7, DUSP3, FBXW7, POTEI, ZNF774, GNB4, HNRNPCL1, TTBK2, DUSP29, RAD51C, WRN, PTPN1, EIF5, UQCRFS1,
KPNA2, GIPC3, LMO4, LHX9, PITPNC1, CDK12, HSPD1, ANKRD42, ABLIM3, EAF1, PIKFYVE, IQGAP3, CABP1, SRXN1, UNCX, DLG2, CAMKK2, FOXD4L6, GALK2, CCNP, ANKRD60, PAK1, CTTNBP2, RECQL, PTPRM,
PSKH1, UBXN7, TPTE, TRRAP, PAPOLG, TTC12, SLC2A10, HOPX, KPNA1, SMN1, PAPOLA, ANKHD1, LRRC19, SRC, PTPRO, FOXJ3, HNRNPA2B1, PEX10, MIB1, KPNA4, ANKRD24, CHD3, XRCC5, RHOXF1, CSK,
ANKRD2, MEIOB, ASB8, WNK4, ZNF653, FBH1, DDX20, EML6, ANKAR, SMPD1, STAT5B, PSMD8, CDC37L1, EPHA7, TUBD1, PRKAG2, SRSF12, ASB10, TTC24, PBK, CCNG2, CDKL1, STK17A, RALYL, WDR18,
EXOC3L1, KIFC3, IFT80, MAP3K2, ISX, MAP4K4, INSIG2, FBXL4, MATN2, MED12, RACGAP1, RAD9A, BRD7, MTPN, PRPS1L1, DLGAP3, HUS1, RASGRF1, HESX1, PAK5, RHOF, H3C7, PPP1R7, ANKDD1A, PRKAR1A,
DNAI4, DGKA, DUSP2, SIRT6, KIF5B, PTPRF, DNAH12, ASZ1, MAPK3, PTPRD, GDPD3, DUSP21, ANKRD66, DNAJC6, ANKRD62, PTPN21, PPEF1, RANGAP1, H3-3B, CUL3, ANK1, WDR86, FBXL3, RIPK4, IGSF21,
ALX4, TRA2B, PRMT5, STK11, BLZF1, AGFG1, RPS6KB2, PPP3CB, MPP2, DBF4, PTGES3, HELLS, RPA2, SND1, ASB9, ILK, FOXI2, SHOX2, UBE2D3, FKBPL, LHX6, CHN1, SYNPO2L, PDK4, DNAH7,
CDCA3, PDIK1L, SPAG6, DDX5, NFKBIZ, ANKRD27, DUSP26, DNAH8, ECT2L, GYS1, SUGT1, DDX18, STK32A, APC, BIN2, NEK7, FBXL19, PALS2, CCNE2, KLC3, DIRAS3, ARF3, ARX, CKAP5, DNAH10,
KCTD19, EXOC8, FANCM, PPP1CA, FZD3, STYXL1, PLXND1, ANKDD1B, MAP2K5, SHANK2, HNRNPA1, PLEKHG5, ASB16, COQ5, FOXK2, EXOC3L4, NKPD1, PIK3CA, TNKS2, LCK, ABTB1, BIRC5, PVALB, MAPK13, CDC34,
TAF5L, STK3, SFXN2, PTPRN2, GSC, MAP2K6, PPP1R12B, PSMC3, DIRAS2, PURA, ANKFY1, H3-4, RPRML, ANK2, TDRD5, KIF2A, DRGX, NKX6-2, ANAPC11, TMCC2, MOS, MTF2, PSTPIP2, PIGA, BRSK2,
ANKRD20A1, FBXW10B, FOXI3, FAN1, KIF6, RAP2C, ANKRD44, SPDYA, STARD9, FBN2, KIF20A, FMNL1, H4C4, CHD1L, GAK, STK17B, UACA, FOXP1, NFKB1, PLEKHG4B, H4C11, GALK1, ANKRD36C, H3C11, MGAT4C,
LHX2, HACD1, MAP3K19, MUS81, PTPRN, FOXN4, PIM2, STK40, VPS28, OXSR1, SPTBN2, CDT1, RAB6B, PI4KB, TYMS, AURKB, CENPA, SEPTIN7, MAPK6, H2AC1, STK32B, UBL4A, SIN3A, TXNL4B, EPHA3,
LONRF2, UBE2T, PPP1R12A, KIF1B, SLF1, FEM1C, LPXN, WDR59, GSTT2B, BIRC6, PIK3C3, ANKRD18B, SLMAP, DCLK1, TSC22D3, WDHD1, UBA1, SMARCA4, KANK1, PSMD6, LRRCC1, TBC1D31, BUB1B-PAK6, H2AZ2, ESPL1,
ANKS1B, HAPLN2, MOB3B, TTC28, PLEKHA8, ANKRD50, STK26, H6PD, KIF15, GRIN1, CCNQ, DLG5, FBXW10, EIF4A2, CDK4, EIF4A3, ASB6, RBMS2, ACTA1, MASTL, RIPK2, INPP5J, DLGAP5, KIF13B, ENTREP3,
BRCA2, TTC16, PLK3, WDFY1, PITX2, CCNA2, CHTF18, TNS1, PASK, PPP3R1, FOXM1, DNLZ, H1-5, SOS2, SLC45A3, RAB25, LMO3, E2F4, HP1BP3, PROP1, FLAD1, ANKS6, TTC33, DUSP16, HNRNPA0,
NET1, ESPN, BRCA1, PAK4, JUN, NFKB2, MAPRE3, PPP1R12C, WDR77, MAG, RERGL, SSH2, CCNF, CNTN2, BIVM-ERCC5, MAPK8, TUBA8, CHD6, H4C5, YWHAQ, FOXS1, TANC1, KIF18B, DDX4, CCNI2,
DRC3, DDX46, HSF1, PTK6, FBXL13, MARK4, SNCAIP, ORC5, STAT5A, INSIG1, DDX47, H3C2, CCNE1, SSH3, RNASEL, H3C1, PPFIA4, CFL1, HIC1, TSSK4, CCDC144A, HSF4, TTC32, UPK2, FOXE3,
MRAS, ZAP70, HCK, MOB3C, CNTRL, FOXC2, BCL3, TOMM34, MTR, KIF26B, ANKRD1, PRKCZ, ANKS4B, PIK3C2B, ANKLE1, SLIRP, VAMP8, RBL1, PFN2, CDC16, RAD51, SLC2A6, ANAPC10, YWHAB, ZFP2,
CDC23, FOXF2, PPFIA1, RCC1, GDPD5, PITPNM2, H4C3, PTPN7, PITPNM3, PTPN9, MOK, TP53BP1, FANK1, BLM, KPNA3, MNAT1, RAD51B, PDIA2, PAK3, RSPRY1, CDC6, FOXD4L4, PAK2, ZNRF2, NUAK1,
DNM2

Kinase: CDK18 (cyclin dependent kinase 18)
